Compound: PD230909
Species: Homo sapiens
Database: Probes & Drugs

Targets (4):
- ALDH1A1 (aldehyde dehydrogenase 1 family member A1): biochemical pActivity 5.2
- FFP: biochemical pActivity 4.45
- FTL (ferritin light chain): biochemical pActivity 5.1
- L3MBTL1 (L3MBTL histone methyl-lysine binding protein 1): biochemical pActivity 7.05
